Set: TRIM28 (part 2 of 2)
Species: Homo sapiens
Database: Harmonizome dataset ChEA Transcription Factor Targets
Description: tripartite motif containing 28. The protein encoded by this gene mediates transcriptional control by interaction with the Kruppel-associated box repression domain found in many transcription factors. The protein localizes to the nucleus and is thought to associate with specific chromatin regions. The protein is a member of the tripartite motif family. This tripartite motif includes three zinc-binding domains, a RING, a B-box type 1 and a B-box type 2, and a coiled-coil region. [provided by RefSeq, Jul 2008] (NCBI Entrez Gene Database, 10155)
Link: http://www.ncbi.nlm.nih.gov/gene/10155
Set type: transcription factor
Association: target gene-transcription factor associations from low-throughput or high-throughput transcription factor functional studies
Measurement: association by data aggregation

Genes, continued:
MGR4, MGR6, MGST1, MIA3, MIB2, MICU2, MIEF2, MIEN1, MIGA1, MINDY2, MIPEP, MIX23, MIXL1, MKI67, MKLN1, MKNK1, MKRN1, MKRN3, MLC1, MLF2, MLH1, MLLT1, MLLT10, MLLT11, MLXIP,
MMAA, MMADHC, MMD, MME, MMP14, MMP15, MMP25, MMRN2, MMS19, MOB1B, MOB2, MOB3C, MOB4, MOGS, MOV10L1, MPC1, MPHOSPH8, MPLKIP, MPND, MPPE1, MPZL1, MRFAP1, MRI1, MRM1, MROH8,
MRPL18, MRPL3, MRPL33, MRPL34, MRPL40, MRPL48, MRPL49, MRPL57, MRPL9, MRPS24, MRPS25, MRPS26, MRPS30, MRPS31, MRPS7, MRS2, MS4A7, MSC, MSH2, MSH4, MSH6, MSI1, MSI2, MSL1, MSMO1,
MSRA, MSX1, MSX2, MTA2, MTARC2, MTCH2, MTDH, MTF2, MTFR1, MTFR1L, MTM1, MTMR2, MTMR3, MTMR7, MTMR9, MTNAP1, MTO1, MTPAP, MTPN, MTRES1, MTRF1, MTSS1, MTUS1, MTVR2, MTX1,
MTX2, MUS81, MXD3, MXD4, MYBL2, MYBPH, MYCBP, MYCL, MYD88, MYEOV, MYF6, MYH7, MYL12A, MYL4, MYO10, MYO3A, MYO3B, MYO5A, MYO5C, MYO7A, MYOM2, MYOZ3, MYPOP, MZB1, NAA15,
NAA16, NAA80, NABP2, NADK, NAE1, NAIF1, NALF2, NAMPT, NANOG, NAP1L1, NAP1L5, NARS2, NAT8, NATD1, NAV2, NAXE, NBN, NBR2, NCAM2, NCAPD3, NCBP1, NCBP2, NCDN, NCF4, NCK2,
NCKAP5L, NCKIPSD, NCOA1, NCOA5, NCOR1, NCS1, NDEL1, NDFIP2, NDOR1, NDRG1, NDRG2, NDUFA13, NDUFA6, NDUFAB1, NDUFB8, NDUFC1, NDUFV2, NEBL, NECTIN1, NEFH, NEFL, NEFM, NEK2, NEK7, NELFA,
NELFE, NELL2, NEO1, NES, NEURL1, NEURL1B, NEUROG1, NEUROG2, NEUROG3, NFAM1, NFASC, NFAT5, NFE2, NFIA, NFYC, NHEJ1, NHERF2, NHLRC1, NHLRC2, NHLRC3, NHS, NINJ2, NIPAL2, NIPBL, NIPSNAP2,
NKAIN3, NKD2, NKX2-4, NKX6-2, NLRP10, NLRX1, NMI, NMT2, NNAT, NNMT, NOB1, NOD1, NOG, NOL3, NOL7, NOP16, NOP9, NOS1AP, NOS3, NOTCH1, NOTCH2, NOTUM, NOVA1, NOXO1, NPAS1,
NPDC1, NPHP3, NPHS2, NPM2, NPM3, NPR3, NPTX1, NPTX2, NPTXR, NPY1R, NPY4R, NQO1, NR0B2, NR1D1, NR1D2, NR2E1, NR4A2, NR4A3, NRARP, NRF1, NRP2, NRSN1, NRXN2, NSFL1C, NSMCE3,
NSUN2, NT3, NT5C3A, NTAN1, NTAQ1, NTF4, NTMT1, NTN1, NTNG2, NTRK2, NTS, NTSR2, NUAK1, NUCLEOLIN, NUDC, NUDT19, NUDT22, NUDT3, NUDT9, NUMA1, NUP188, NUP210, NUP42, NUP43, NUP50,
NUP88, NUP98, NUTF2, NVL, NXF1, NXF5, NXPH1, NXPH2, NXPH4, OAT, OAZ2, OAZ3, OBI1, ODC1, ODR4, OGA, OLA1, OLFM1, OLFM2, OLIG1, OLIG2, OLIG3, ONECUT1, OPA1, OPA3,
OPN3, OPRD1, OPRK1, OPTN, OR13C4, OR1A2, OR1G1, OR1L4, OR2J2, OR2V2, OR4D9, OR4F3, OR4M2, OR4N4, OR4Q3, OR5H2, OR6Q1, OR6S1, ORAI1, ORC2, ORM2, ORMDL1, OSBPL11, OSBPL8, OSER1,
OSGEPL1, OSR2, OST4, OSTF1, OSTM1, OTOS, OTUB2, OTX1, OTX2, OVOL1, OXCT1, P2RX2, P2RX3, P2RY1, P2RY4, P3H1, P3H2, P3H4, P4HTM, PABIR1, PABPC4, PABPN1, PACS1, PACSIN1, PAK2,
PALM2AKAP2, PALS2, PANK1, PANK4, PANX1, PAPOLB, PAPPA, PAPSS1, PAQR8, PAQR9, PARD3, PARG, PARK7, PARN, PARP1, PARP4, PARVA, PARVG, PATZ1, PAWR, PAX2, PAX6, PAX9, PBK, PCBP3,
PCDH7, PCDH8, PCDHB12, PCDHB13, PCDHB15, PCDHGA10, PCDHGA11, PCDHGA12, PCDHGA4, PCDHGA5, PCDHGA8, PCDHGB1, PCDHGB2, PCDHGB3, PCDHGB4, PCDHGB6, PCDHGB7, PCED1A, PCGF2, PCGF6, PCID2, PCLO, PCMT1, PCNP, PCNX1,
PCNX3, PCP4, PCYT1A, PCYT2, PDCD2, PDCD6IP, PDCD7, PDE1B, PDE1C, PDE3A, PDE4DIP, PDE5A, PDGFC, PDIA3, PDIA4, PDIA5, PDIA6, PDIK1L, PDK1, PDK2, PDLIM5, PDPK1, PDPR, PDSS2, PDXDC1,
PDXK, PDXP, PDYN, PDZD2, PDZD8, PEAK1, PEAR1, PEBP1, PEG3, PENK, PER2, PERP, PEX11B, PEX12, PEX16, PEX2, PEX3, PEX5, PFDN4, PFKFB3, PFN1, PFN2, PGAM4, PGAP4, PGCKA1,
PGLS, PHACTR4, PHAF1, PHAX, PHF14, PHF5A, PHGDH, PHKB, PHLDA3, PHLDB1, PHLDB2, PHOSPHO2, PHPT1, PHTF1, PI4K2B, PI4KA, PIAS1, PIAS4, PIGL, PIGP, PIGW, PIK3CB, PIKFYVE, PIM1, PIM2,
PIN4, PINK1, PIP4K2C, PIP4P2, PITHD1, PITPNB, PITX1, PKD1, PKHD1, PKM, PKP2, PKP4, PLA2G2D, PLAGL1, PLAT, PLCB1, PLCG1, PLEK2, PLEKHA1, PLEKHA4, PLEKHB1, PLEKHH2, PLEKHJ1, PLK3, PLOD1,
PLOD2, PLPP1, PLPP2, PLPP3, PLXDC1, PLXNC1, PLXND1, PM20D2, PMAIP1, PMEPA1, PMPCB, PMS1, PNMA2, PNOC, PNRC1, PODN, PODXL, POFUT2, POFUT4, POGLUT1, POGLUT3, POGZ, POLG, POLG2, POLH,
POLK, POLM, POLR1E, POLR2B, POLR2C, POLR2H, POLR3E, POMGNT2, POMT1, POMT2, POPDC3, POU2F1, POU3F1, POU4F2, PPA1, PPA2, PPHLN1, PPIA, PPIB, PPIC, PPIF, PPIH, PPL, PPM1E, PPM1G,
PPM1L, PPP1R12A, PPP1R13B, PPP1R14A, PPP1R1A, PPP1R2, PPP1R35, PPP1R3C, PPP1R8, PPP1R9B, PPP2CA, PPP2R1A, PPP2R2C, PPP2R5E, PPP3CA, PPP3CC, PPP4R3A, PPP6C, PPP6R3, PRDM1, PRDM16, PRDM4, PRDM5, PRDX2, PRDX4,
PRELID3A, PREP, PREPL, PREX1, PRKAA2, PRKAB2, PRKAG2, PRKAR2A, PRKCE, PRKCQ, PRKCZ, PRKX, PRKY, PRL, PRLR, PRMT2IP, PRMT7, PROC, PROKR1, PROS1, PROSER1, PROSER2, PROX1, PROX2, PRP4K,
PRPF38B, PRPF6, PRPH, PRR14, PRR3, PRRC1, PRRG4, PRSS16, PRSS23, PRSS8, PSD, PSG1, PSG11, PSG2, PSG3, PSG5, PSG8, PSMA3, PSMA4, PSMA7, PSMB3, PSMC2, PSMD11, PSMD7, PSMG2,
PSPC1, PSPN, PSTPIP2, PTBP1, PTBP3, PTCD1, PTCH1, PTDSS2, PTF1A, PTGER3, PTGES, PTGES2, PTGES3, PTGFRN, PTGR3, PTGS1, PTH1R, PTMA, PTMS, PTN, PTP4A1, PTPA, PTPN18, PTPN2, PTPN3,
PTPN9, PTPRE, PTPRG, PTPRM, PTPRU, PTRH2, PTTG1IP, PUDP, PUF60, PUM1, PURB, PXDC1, PZP, QKI, QSOX2, RAB10, RAB12, RAB17, RAB18, RAB1A, RAB20, RAB21, RAB23, RAB29, RAB2A,
RAB30, RAB31, RAB33B, RAB35, RAB3B, RAB5IF, RAB6A, RAB7A, RAB8A, RABEPK, RABGAP1L, RABGGTB, RABIF, RABL6, RAC1, RAD1, RAD18, RAD23A, RAD23B, RAD54L2, RAD9B, RADIL, RAE1, RAF1, RAI2,
RALA, RALGAPA2, RAMP1, RAMP2, RANBP1, RANBP17, RANBP2, RAP1A, RAP2A, RAP2B, RASA2, RASA3, RASAL2, RASD2, RASEF, RASGEF1B, RASGRF1, RASGRP1, RASIP1, RASL10A, RASL10B, RASSF10, RASSF5, RASSF7, RAX,
RB1CC1, RBBP5, RBKS, RBL1, RBM12, RBM12B, RBM17, RBM22, RBM34, RBM38, RBM39, RBM6, RBMS1, RBMX, RBMXL2, RCAN1, RCBTB1, RCC1, RCC1L, RCE1, RCN1, RCN2, RCOR2, RDH10, RDX,
RECQL, REEP5, RELA, RELT, REPIN1, RER1, RET, REV3L, REX1BD, REXO1L1P, REXO2, RFC1, RFC5, RFFL, RFK, RFPL2, RFPL3, RFWD3, RFXAP, RGL1, RGMA, RGP1, RGS19, RGS20, RGS7,
RGS9BP, RHBDL1, RHBDL3, RHEB, RHEBL1, RHOB, RHOT1, RHOU, RIF1, RIMS2, RIN3, RING1, RIOK2, RIOX1, RIPK1, RIPK2, RIPPLY3, RMDN3, RMI1, RNASE3, RNASE4, RNASEH2A, RNASEH2C, RND2, RND3,
RNF10, RNF11, RNF115, RNF122, RNF128, RNF13, RNF139, RNF14, RNF149, RNF151, RNF167, RNF170, RNF180, RNF182, RNF2, RNF207, RNF220, RNF24, RNF4, RNF44, RNF6, RNF7, RNH1, RNPEP, RO60,
ROBO4, ROCK1, ROCK2, ROGDI, ROPN1L, ROR1, ROR2, RORA, RPAIN, RPE, RPE65, RPIA, RPL10A, RPL13, RPL14, RPL17, RPL18A, RPL22, RPL27A, RPL28, RPL32, RPL35, RPL36AL, RPL37, RPL7,
RPN2, RPP14, RPRD1B, RPRML, RPS10, RPS15A, RPS17, RPS19, RPS2, RPS20, RPS24, RPS4X, RPS6, RPS6KA1, RPS8, RPTOR, RRAD, RRAS2, RREB1, RRM1, RRP1B, RRS1, RSBN1, RSF1, RSPH1,
RSPH3, RSRC1, RTCB, RTL5, RTN1, RTN4RL1, RTRAF, RUFY1, RUNX1, RUNX3, RUSC2, RWDD1, RWDD3, RXFP2, RXRB, RXRG, RYR2, S100A13, S100Z, S1PR1, S1PR5, SAC3D1, SACM1L, SALL1, SALL3,
SAMD10, SAMD4A, SAP18, SAP30, SAR1B, SARAF, SARM1, SARS2, SASH1, SASH3, SBSPON, SCAND1, SCARB2, SCARF2, SCCPDH, SCLY, SCN7A, SCRT2, SCT, SCX, SCYL3, SDC1, SDF2, SDF4, SDK2,
SEBOX, SEC14L1, SEC24A, SEC24C, SECISBP2, SEH1L, SELENOS, SEMA3F, SEMA5B, SEMA6C, SENP2, SENP6, SENP8, SEPTIN9, SERBP1, SERF2, SERP1, SERPINA1, SERPINA3, SERPINE1, SERPINF2, SERTAD1, SERTAD3, SERTAD4, SESN3,
SETD5, SETDB1, SETX, SEZ6, SF1, SF3A2, SFRP1, SFRP2, SFRP5, SFSWAP, SFTA2, SFTPD, SGCB, SGCG, SGF29, SGK1, SGO1, SGO2, SGPP2, SGSM2, SGSM3, SH2B3, SH3BP1, SH3BP4, SH3BP5,
SH3GL1, SH3GL2, SH3RF1, SH3RF3, SHARPIN, SHC3, SHE, SHISA2, SHISA4, SHOX, SHOX2, SHROOM2, SHROOM3, SHROOM4, SIAH1, SIK2, SIM1, SINHCAF, SIRPA, SIRT4, SIRT7, SIVA1, SIX1, SIX5, SIX6,
SKA3, SKI, SKIC2, SKIDA1, SKP2, SLC10A2, SLC10A4, SLC10A7, SLC11A2, SLC12A4, SLC12A8, SLC15A1, SLC15A4, SLC16A1, SLC16A14, SLC18A1, SLC19A2, SLC1A4, SLC20A1, SLC22A3, SLC24A2, SLC24A4, SLC25A1, SLC25A10, SLC25A11,
SLC25A12, SLC25A16, SLC25A25, SLC25A28, SLC25A32, SLC25A36, SLC25A4, SLC25A40, SLC25A42, SLC25A5, SLC25A51, SLC26A2, SLC26A4, SLC26A5, SLC27A2, SLC27A3, SLC27A4, SLC2A1, SLC30A1, SLC30A5, SLC31A2, SLC32A1, SLC35A1, SLC35A3, SLC35A5,
SLC35B4, SLC35E3, SLC35F1, SLC35F5, SLC38A3, SLC39A10, SLC39A13, SLC39A3, SLC3A2, SLC45A3, SLC4A2, SLC4A8, SLC52A1, SLC5A5, SLC61A1, SLC66A1, SLC6A1, SLC6A17, SLC6A2, SLC6A6, SLC6A7, SLC71A1, SLC71A2, SLC7A5, SLC7A6,
SLC7A6OS, SLC8A3, SLC9A2, SLC9A7, SLC9A8, SLIT1, SLIT2, SLN, SLTM, SLX9, SMAD1, SMAD3, SMAD6, SMAD7, SMAP1, SMARCB1, SMARCD1, SMARCD3, SMARCE1, SMC3, SMC4, SMC5, SMG1, SMIM15, SMIM3,
SMO, SMOC1, SMOC2, SMOX, SMPD3, SMTNL1, SMTNL2, SMYD2, SMYD5, SNAI1, SNAI3, SNAP23, SNAP29, SND1, SNED1, SNIP1, SNN, SNORD116@, SNPH, SNRNP35, SNRPA1, SNRPD1, SNRPE, SNRPN, SNTA1,
SNTB2, SNTG1, SNU13, SNURF, SNW1, SNX13, SNX18, SNX19, SNX21, SNX30, SNX8, SNX9, SOCS2, SOCS3, SOCS4, SOD1, SORBS1, SORCS2, SOST, SOWAHA, SOX1, SOX11, SOX12, SOX17, SOX18,
SOX2, SOX21, SOX4, SOX8, SOX9, SP4, SP5, SP8, SP9, SPAG8, SPART, SPATA18, SPATA2L, SPATA32, SPATA33, SPATS2L, SPC24, SPCS1, SPDYA, SPECC1, SPG21, SPICE1, SPIN3, SPINT2, SPIRE2,
SPMAP2L, SPOCK1, SPOCK2, SPP2, SPR, SPRED1, SPRED2, SPRY1, SPRY2, SPSB4, SPTAN1, SPTBN1, SPTSSA, SRD5A1, SRD5A3, SREBF1, SRM, SRP9, SRPK1, SRRM1, SRRM2, SRSF1, SRSF2, SRSF5, SRSF6,
SRSF7, SRSF9, SS18, SS18L1, SSB, SSBP2, SSBP3, SSBP4, SSH2, SSPN, SSR2, SSTR4, SSU72, SSX2IP, ST14, ST3GAL3, ST3GAL4, ST6GAL1, ST6GALNAC2, ST8SIA5, STAC, STAC2, STAG1, STAG2, STAG3,
STAM2, STAMBPL1, STAP2, STARD3NL, STARD7, STAT1, STC2, STEAP1, STIM1, STK25, STK3, STK35, STK39, STON2, STRN, STT3B, STUB1, STX11, STX12, STX6, STXBP4, STXBP6, STYXL1, STYXL2, SUB1,
SUCNR1, SUGP1, SUGP2, SULF2, SULT1A1, SUMF1, SUMO1, SUMO2, SUMO3, SUSD6, SUV39H2, SUZ12, SVIL, SWAP70, SYCP1, SYCP2, SYF2, SYN1, SYN3, SYNGR2, SYNGR3, SYNM, SYNPO2L, SYNPR, SYPL1,
SYT10, SYT12, SYT3, SYT9, TAB1, TAC4, TACC2, TACO1, TACR2, TADA1, TADA2A, TAF11, TAF12, TAF1C, TAF1D, TAF5, TAF7, TAFA4, TAL1, TAL2, TAMALIN, TAMM41, TARDBP, TAS1R3, TAX1BP1,
TBC1D1, TBC1D10A, TBC1D12, TBC1D16, TBC1D5, TBC1D8, TBC1D9, TBL1X, TBPL1, TBR1, TBX15, TBX18, TBX20, TBX3, TBX4, TBXA2R, TCEA1, TCF12, TCF15, TCF3, TCIM, TCP1, TDP1, TDRD3, TDRD6,
TEAD1, TENM4, TENT2, TENT4A, TENT5A, TERB1, TERF1, TERF2, TERF2IP, TESK1, TESMIN, TEX28, TEX46, TFDP1, TFDP2, TFF3, TGDS, TGFB2, TGIF2, TGM2, TGM4, TGM6, THAP4, THBS2, THBS3,
THEM6, THOC1, THOC3, THOC5, THRB, THUMPD1, TIAL1, TIAM1, TIGAR, TIMM10, TIMM23, TIMM50, TIMP4, TINF2, TIPARP, TIPRL, TK2, TKT, TLCD3A, TLCD5, TLE1, TLE2, TLE3, TLE4, TLL1,
TLN1, TLN2, TLR3, TLR5, TLX3, TM2D1, TM2D2, TM2D3, TM4SF1, TM7SF2, TM9SF2, TM9SF3, TMBIM1, TMC7, TMCC2, TMCC3, TMCO4, TMED10, TMED8, TMEFF2, TMEM106B, TMEM106C, TMEM11, TMEM121B, TMEM131,
TMEM131L, TMEM132E, TMEM135, TMEM145, TMEM150A, TMEM158, TMEM160, TMEM163, TMEM168, TMEM17, TMEM170A, TMEM177, TMEM179, TMEM192, TMEM198, TMEM201, TMEM229B, TMEM231, TMEM242, TMEM245, TMEM268, TMEM41A, TMEM43, TMEM44, TMEM47,
TMEM50A, TMEM54, TMEM62, TMEM64, TMEM70, TMEM80, TMEM86A, TMEM9B, TMIE, TMOD3, TMPO, TNFAIP3, TNFRSF21, TNFRSF8, TNIP2, TNKS, TNNC2, TNPO1, TOM1, TOMM20, TOMM22, TOMM40, TOMM70, TONSL, TOP1,
TOP6BL, TP53I11, TP53INP1, TP53RK, TPBG, TPD52, TPD52L2, TPGS2, TPH2, TPI1, TPK1, TPR, TPRKB, TPRN, TPSG1, TRA2A, TRABD, TRADD, TRAF4, TRAF6, TRAPPC3, TRAPPC6A, TREM2, TRHDE, TRIB1,
TRIB2, TRIB3, TRIL, TRIM13, TRIM2, TRIM26, TRIM27, TRIM28, TRIM33, TRIM39, TRIM47, TRIM49, TRIM50, TRIM65, TRIM7, TRIM8, TRIM9, TRIO, TRIP13, TRMT2A, TRMT6, TRMT61A, TRNAU1AP, TRPA1, TRPC4AP,
TRPM7, TSC22D1, TSEN15, TSEN34, TSEN54, TSG101, TSKU, TSLIG3C, TSN, TSNAX, TSPAN12, TSPAN15, TSPAN18, TSPAN2, TSPAN4, TSPY1, TSPYL1, TSR1, TSSK3, TSSK6, TTBK2, TTC14, TTC19, TTC39B, TTC7A,
TTC9, TTC9C, TTLL2, TTTY12, TTTY8, TTYH3, TUBB6, TUBGCP2, TUBGCP3, TUBGCP4, TULP1, TULP3, TULP4, TUSC1, TUSC2, TUT7, TWF1, TWSG1, TXN, TXNDC11, TXNDC12, TXNRD1, TYRO3, UBA52, UBAC1,
UBAP2, UBB, UBE2A, UBE2D1, UBE2G1, UBE2G2, UBE2H, UBE2I, UBE2J1, UBE2K, UBE2L3, UBE2L6, UBE2O, UBE2T, UBE2W, UBE3A, UBE3C, UBE3D, UBFD1, UBLCP1, UBQLN1, UBR1, UBR2, UBTD1, UBXN10,
UBXN2A, UBXN4, UCHL3, UCHL5, UCK1, UCK2, UCP1, UFSP2, UGGT1, UGT1A1, UHRF2, ULK1, ULK2, UNC13A, UNC5B, UNC5C, UNC5D, UNCX, UNG, UPF1, UPP1, UPP2, UQCRB, UQCRH, URI1,
USF1, USO1, USP1, USP13, USP16, USP22, USP29, USP33, USP38, USP39, USP43, USP53, USP9Y, UST, UTF1, UTP14A, UTP18, UTRN, UVRAG, UXS1, VAC14, VAMP3, VAMP5, VAPB, VARS2,
VASH1, VAT1, VBP1, VCAN, VCF1, VCP, VCPKMT, VDAC2, VDAC3, VEGFA, VEGFC, VEZT, VGF, VIPR2, VLDLR, VMP1, VOPP1, VPS16, VPS25, VPS26B, VPS29, VPS36, VPS37A, VPS37B, VPS4A,
VRK1, VRK2, VRK3, VSIG4, VSTM2A, VSTM5, VSX1, VTI1A, VTN, VWA2, WAC, WAPL, WARS2, WAS, WASF3, WASL, WBP4, WDFY2, WDFY3, WDHD1, WDR11, WDR20, WDR26, WDR41, WDR6,
WDR75, WEE1, WFDC1, WHAMM, WIF1, WIPF1, WIPI2, WNT11, WNT5A, WNT6, WNT7A, WNT9B, WRNIP1, WSCD2, WT1, WTAP, WWOX, WWP2, XBP1, XPA, XPNPEP1, XPO1, XPO4, XPO5, XPO6,
XPOT, XPR1, XRCC2, XRN2, XTBD1, XXYLT1, YAP1, YARS2, YEATS2, YEATS4, YES1, YIPF3, YIPF4, YKT6, YLPM1, YME1L1, YRDC, YTHDF2, YWHAB, YY1, ZAR1, ZBED1, ZBTB1, ZBTB2, ZBTB25,
ZBTB37, ZBTB40, ZBTB44, ZBTB46, ZBTB5, ZBTB8A, ZBTB9, ZC3H12A, ZC3H7A, ZC3HAV1L, ZCCHC3, ZCRB1, ZDHHC1, ZDHHC14, ZDHHC17, ZDHHC20, ZDHHC6, ZER1, ZFAND5, ZFHX3, ZFP1, ZFP14, ZFP3, ZFP36L2, ZFP37,
ZFPM1, ZFTA, ZFYVE16, ZFYVE28, ZIC2, ZIC5, ZIM2, ZKSCAN8, ZMAT3, ZMIZ1, ZNF10, ZNF106, ZNF12, ZNF14, ZNF16, ZNF160, ZNF182, ZNF20, ZNF205, ZNF219, ZNF26, ZNF263, ZNF276, ZNF277, ZNF28,
ZNF280D, ZNF281, ZNF3, ZNF32, ZNF334, ZNF35, ZNF354A, ZNF354C, ZNF365, ZNF367, ZNF385B, ZNF398, ZNF423, ZNF428, ZNF43, ZNF438, ZNF445, ZNF45, ZNF451, ZNF461, ZNF473, ZNF48, ZNF496, ZNF585A, ZNF593,
ZNF598, ZNF623, ZNF646, ZNF655, ZNF668, ZNF687, ZNF708, ZNF711, ZNF740, ZNF75D, ZNF77, ZNF786, ZNF790, ZNF799, ZNF8, ZNF80, ZNF84, ZNF875, ZNF91, ZNF93, ZNHIT2, ZNRF1, ZP4, ZPBP2, ZPR1,
ZRANB2, ZSCAN10, ZSCAN20, ZSCAN21, ZSWIM4, ZSWIM5, ZZZ3
